Phenotype: brush border
Species: Drosophila melanogaster
Database: FlyBase phenotype annotations (phenotypic class, or the anatomical structure affected)

Genes whose perturbation gives this phenotype (4):
- alpha-Spec (alpha Spectrin): α-Spec<rg41> PMID:8276898
- ck (crinkled): ck<13> (somatic clone) PMID:25236597; ck<13> PMID:25236597
- Fas2 (Fasciclin 2): Fas2<EB112> (adult stage) PMID:27072072
- Myo61F (Myosin 61F): Myo61F<920> PMID:17855510
